# Krueppel-associated box domain binding

Organism: Bos taurus
Source: Gene Ontology annotations
Aspect: molecular function
Evidence codes: IEA electronic annotation

Binding to a Krueppel-associated box (KRAB) domain of a protein. The approximately 75 amino acid KRAB domain is enriched in charged amino acids, and is found in the N-terminal regions of many zinc finger-containing transcription factors.

Genes annotated directly (2):
- HDAC1 (histone deacetylase 1): enables, IEA
- TRIM28 (tripartite motif containing 28): enables, IEA

Identifier: GO:0035851
Synonyms: KRAB domain binding; Krueppel-associated box binding
Parent terms: is a protein domain specific binding
